PMC4196925-pone.0109760.s005.xlsx-Supp Table 1 Genes In Immune mo-RUNX1 Mod RUNX1
Homo sapiens, Enrichr library Rummagene transcription factors

Study: PMC4196925
Set type: gene sets mined from supplementary tables of open-access papers
Resource: https://rummagene.com/

Genes (97):
FAM20A, NXT2, TM7SF3, HAVCR2, SLC9A6, TDRD9, SGSH, CD44, CLINT1, ITGAV, ADAM9, SDHC, LDHA, AGFG1, CDADC1, ACER3, ENTPD7, CD163, VPS54, EMILIN2, TSPAN14, MS4A4A, ZDHHC20, CDKN2C, SLC26A6,
NCKAP1L, PALLD, GALNT2, MS4A4E, FBXO9, SLC1A3, SMAD1, LAIR2, CDYL2, AGPS, RDX, PTPN2, RNF7, STING1, STOM, PDGFC, PRKAR2A, SLC25A24, TIPARP, HGF, FLVCR2, GAS7, CPT1A, ADGRE1, FBXW2,
LAIR1, NUDT19, RUNX1, DPP3, OTULINL, RSU1, MLXIP, NDST2, SH3PXD2B, ARHGAP18, KCNAB2, PTGER2, LNPK, DLC1, ACVR1B, MFSD11, SLC25A40, PGPEP1, CD84, TBC1D8, CD99L2, PPA2, SEC24A, STIMATE, RPS6KC1,
SMPDL3A, SAR1B, MERTK, CYP1B1, TRPS1, E2F2, VWA5A, RANBP9, CITED2, PDSS1, RTCA, GUSB, GNS, ETFDH, FAM89A, ATF7, PTGR3, GPR137B, RHOU, PPP3CB, SNTB1, SLC28A3
